Organism: Homo sapiens
Source: Enrichr library Pfam InterPro Domains
Set type: genes whose proteins contain a domain or belong to a family
Resource: ftp://ftp.ebi.ac.uk/pub/databases/interpro/

Genes (158):
ABI1, ABI2, ABI3, ABL1, ABL2, AHI1, AMPH, ARHGAP10, ARHGAP12, ARHGAP26, ARHGAP27, ARHGAP32, ARHGAP33, ARHGAP4, ARHGAP9, ARHGEF16, ARHGEF19, ARHGEF26, ARHGEF37, ARHGEF4, ARHGEF6, ARHGEF7, ARHGEF9, ASAP1, ASAP2,
BAIAP2L1, BCAR1, BIN1, BLK, BTK, CACNB1, CACNB2, CASS4, CD2AP, CRK, CRKL, CSK, DBNL, DLG1, DLG2, DLG3, DNMBP, DOCK1, DOCK5, DST, EFS, EPS8, EPS8L1, EPS8L2, EPS8L3,
FCHSD1, FCHSD2, FGR, FNBP1, FNBP1L, FRK, FUT8, FYN, GRAP, GRAP2, GRB2, HCK, HCLS1, IPR001452, ITK, ITSN1, ITSN2, LASP1, LCK, LYN, MAP3K10, MAP3K11, MAP3K21, MAP3K9, MAPK8IP1,
MAPK8IP2, MATK, MNMIP1, MYO1E, MYO1F, MYO7A, NCF1, NCF2, NCF4, NCK1, NCK2, NCKIPSD, NEBL, NEDD9, NGEF, NOSTRIN, NOXA1, NOXO1, NPHP1, OSTF1, PACSIN1, PACSIN2, PACSIN3, PEX13, PIK3R1,
PIK3R2, PLCG1, PLCG2, PPP1R13B, PPP1R13L, PRMT2, PSTPIP1, PTK6, RASA1, RUSC1, SGSM3, SH3BP4, SH3D19, SH3GL1, SH3GL2, SH3GL3, SH3GLB1, SH3GLB2, SH3KBP1, SH3RF1, SH3RF2, SH3RF3, SH3TC1, SH3TC2, SH3YL1,
SKAP1, SKAP2, SLA, SLA2, SNX33, SNX9, SORBS1, SORBS2, SORBS3, SPATA13, SPTA1, SPTAN1, SRC, SRGAP1, SRGAP2, SRGAP3, STAC, STAC2, STAC3, STAM, STAM2, TEC, TNK2, TP53BP2, TRIO,
TRIP10, TXK, UBASH3A, UBASH3B, VAV1, VAV2, VAV3, YES1

Gene list: SH3
